Compound: cyproterone
Species: Homo sapiens
Database: DSigDB
Evidence: PubChem bioassay activity

Targets (2):
- AR (androgen receptor): Ratio Potency (uM) 4.77156 uM; Potency 5.3538 uM; Potency 10.5909 uM
- NR3C1 (nuclear receptor subfamily 3 group C member 1): Potency 2.1314 uM
